Organism: Homo sapiens
Source: Enrichr library ARCHS4 TFs Coexp
Set type: genes whose expression correlates most with the named gene across public RNA-seq samples
Resource: http://amp.pharm.mssm.edu/archs4

Genes (299):
ACTA1 DPP9 H4C3 IQCF1 AC136289.1 SEMA6C MAMSTR RPL7P3 ZNF200 SHISA4 CAND2 OBSCN COX7A1 PTP4A3 SMTNL2 MYH7 BMP15 ALPK3 PERM1 AC098831.4 PRKAG3 KBTBD13 ENO3 ZNF703 TRIM74
IP6K3 USP13 STAC3 HNRNPA1P16 PCDHGA8 HHATL PHKA1 FYCO1 RP11-401E9.3 CTBP2P4 PACSIN3 SYNPO ASB2 TNNT1 ANKRD2 SPEG PYGM GRIP2 RTN2 CACNB1 TPM2 TNNC1 MSS51 STYXL2 RP11-846F4.6
TMEM52 CASQ1 DDIT4L PLCD4 RPL5P6 MYPN LGALS17A CTC1 NBPF17P TNNI2 RPL3L LMOD2 RYR1 CTD-2122P11.1 ZP2 MYO18B MACROD1 NSMCE4A APOBEC2 SLN SMARCE1P5 LRRC39 UNC45B MTND1P10 LRRC30
TNNT3 CKM SGCA PPDPFL S100A1 ANKRD23 LBX1 CTB-54O9.9 PGAM5 CLCN1 MYL11 PNMA6B TACC2 UNGP1 NDE1 KBTBD12 KIF1C CORO6 ACTN3 DCAF6 SVIL LDB3 DNAJA1P3 COQ8A FKRP
HNRNPA1P1 ABRA PTPA PPP1R3C NRAP CLIC5 PDLIM5 PTPN14 RP11-133K1.1 GAMT FBXO40 CNTROB FXYD1 LRRC14B DCUN1D2 HOXD11 C19orf47 TSLIG3C DHRS7C FHL3 KRT18P23 ACTN2 SMYD1 MYADML2 PFKFB1
VN1R82P MYOM1 UTF1 RP11-20I23.1 ASB10 PADI6 PDLIM3 CA3 SMTNL1 ITPRIPL1 IDI2 SYPL2 ADPRHL1 TMOD4 MAPRE1P1 CAV3 C10orf71 KLHL41 AC136352.2 RP11-540D14.8 AC006026.1 PABPC4 RBM24 KCNJ12 SH3BGR
AC025335.1 TRIM63 MAZ PLPP7 AMPD1 PGAM2 TSPAN10 TRIM7 MYF6 FHL1 HSPB6 STX4 CACNG1 MYOZ1 AGPAT3 MYL1 JPH1 NLRP5 SMCO1 XIRP1 YIPF7 NMRK2 LDHD MRI1 TNNC2
FITM1 PPP1R27 MYL2 ASB12 KLHL40 YBX3 AMOT SLC26A6 POTEJ SLC25A4 MARK2P8 PROSER1 DUSP26 D2HGDH PFKM KLHL31 ABLIM2 NUTM2A MUSTN1 IGHMBP2 HRC TCAP WDR90 TUBB8B RP11-155G14.5
VGLL2 SMPX ART1 SCAND3 TXLNB KLHL38 SRPK3 RP11-146N23.1 ATP2A1 RAD23A TRIM54 RP11-426L16.10 RP11-524L6.2 CKMT2 CTB-75G16.1 FEM1A CMB9-22P13.1 PPM1J PRICKLE1 HSPB8 CSRP3 ANKRD30B SYNPO2L KCNA7 MNX1
DUSP13B HSPB7 GCM1 SNTA1 MYOZ3 MYOM3 BIN1 KHSRPP1 RNF123 FBP2 AC092155.1 ADSS1 MYLK2 XRCC3 PROB1 ACHE KRT18P33 GSDMC PEBP4 NDUFS7 C11orf40 MYL3 SRL DDTL MB
MYBPC1 SGCG DUSP29 LRRC20 MYOM2 CACNA1S HJV ANK3 TMEM201 RP11-766F14.2 COX6A2 GYS1 AOX2P CARM1LP MKRN6P MYH1 RP11-514O12.4 MYH2 UCP3 TRDN YES1P1 LY6G5B COQ10A RP11-451G4.2 CAPN3
MYBPC2 ART3 SCN4A NPM1P52 PGM1 FGF8 TCEA3 NT5C1A MYOT HES7 ZNF69 MAPK12 NLRP13 CHRNA10 ASB11 LASP1NB CIMIP2B KCNJ11 JPH2 ZNF807P EIF4E2P2 TNNI1 DYRK1B TMEM38A

Set: GBX1 human tf ARCHS4 coexpression
